# syndromic microphthalmia 13

Organism: Mus musculus
Source: Alliance of Genome Resources disease annotations
Evidence codes: IEA electronic annotation

A syndromic microphthalmia characterized by colobomatous microphthalmia, microcephaly, short stature, and psychomotor retardation that has material basis in mutation in the HMGB3 gene on chromosome Xq28.

Associated genes (1):
- Hmgb3 (high mobility group box 3): implicated via orthology, IEA based on HMGB3 (Hsa)

Identifier: DOID:0111811
Synonyms: colobomatous microphthalmia with microcephaly, short stature, and psychomotor retardation; MAINE MICROPHTHALMOS; MCOPS13; X-linked colobomatous microphthalmia-microcephaly-intellectual disability-short stature syndrome
Parent terms: is a X-linked monogenic disease; is a syndromic microphthalmia; is a microcephaly
